decreased circulating factor IX level
Mus musculus, Mouse Genome Informatics, Mammalian Phenotype annotations of single-gene genotypes

decrease in the concentration in the blood of coagulation factor IX, a member of the peptidase family S1

Identifier: MP:0012615
Parent terms: is a abnormal circulating factor IX level; is a decreased circulating enzyme level

Genes whose perturbation gives this phenotype (1):
- Mgat4b (mannoside acetylglucosaminyltransferase 4, isoenzyme B): Mgat4b<tm1.1Jxm>/Mgat4b<tm1.1Jxm> PMID:20015870
